Organism: Homo sapiens
Source: miEAA, miRTarBase mature

microRNAs (38):
hsa-miR-106a-3p, hsa-miR-1237-3p, hsa-miR-1248, hsa-miR-130a-3p, hsa-miR-130b-3p, hsa-miR-15a-5p, hsa-miR-15b-5p, hsa-miR-16-5p, hsa-miR-195-5p, hsa-miR-196a-5p, hsa-miR-197-3p, hsa-miR-301a-3p, hsa-miR-301b-3p, hsa-miR-3140-5p, hsa-miR-3616-5p, hsa-miR-3666, hsa-miR-374c-5p, hsa-miR-3925-3p, hsa-miR-3929, hsa-miR-4295, hsa-miR-4452, hsa-miR-4478, hsa-miR-454-3p, hsa-miR-4540, hsa-miR-4680-3p,
hsa-miR-4795-5p, hsa-miR-515-5p, hsa-miR-519a-3p, hsa-miR-519b-3p, hsa-miR-519c-3p, hsa-miR-519e-5p, hsa-miR-554, hsa-miR-573, hsa-miR-590-3p, hsa-miR-655-3p, hsa-miR-6838-3p, hsa-miR-6868-3p, hsa-miR-766-3p

microRNA set: PEX13
